Signature: B CELL RECEPTOR PATHWAY
Species: Homo sapiens
Database: PTMsigDB
Category: NetPath pathway sites

Proteins with sites that go up (23):
- AKT1 (AKT serine/threonine kinase 1): S473 up; T308 up
- ATF2 (activating transcription factor 2): T69 up; T71 up
- BCL6 (BCL6 transcription repressor): S333 up; S343 up
- BLNK (B cell linker): Y72 up; Y84 up; Y96 up
- BTK (Bruton tyrosine kinase): Y551 up
- CARD11 (caspase recruitment domain family member 11): S562 up; S644 up; S655 up
- CBL (Cbl proto-oncogene): Y700 up; Y774 up
- CD79A (CD79a molecule): Y188 up; Y210 up
- CD79B (CD79b molecule): Y207 up
- CREB1 (cAMP responsive element binding protein 1): S133 up
- EIF4EBP1 (eukaryotic translation initiation factor 4E binding protein 1): S65 up
- FOXO1 (forkhead box O1): T24 up
- FOXO3 (forkhead box O3): T32 up
- LYN (LYN proto-oncogene, Src family tyrosine kinase): Y397 up
- NFKBIA (NFKB inhibitor alpha): S32 up; S36 up
- PLCG1 (phospholipase C gamma 1): Y783 up
- PLCG2 (phospholipase C gamma 2): Y1217 up; Y753 up; Y759 up; PMID 19155498, 18249142
- PTK2B (protein tyrosine kinase 2 beta): Y402 up; Y579 up; Y580 up
- PTPN18 (protein tyrosine phosphatase non-receptor type 18): Y281 up; Y303 up; Y354 up
- RB1 (RB transcriptional corepressor 1): S807 up; S811 up; T821 up
- RELA (RELA proto-oncogene, NF-kB subunit): S536 up
- SHC1 (SHC adaptor protein 1): Y349 up; Y427 up
- SYK (spleen associated tyrosine kinase): Y348 up; Y352 up

Proteins with sites that go down (1):
- TEC (tec protein tyrosine kinase): Y281 down
